Gene set: extracellular matrix
Species: Homo sapiens
Database: Harmonizome dataset COMPARTMENTS Text-mining Protein Localization Evidence Scores
Description: A structure lying external to one or more cells, which provides structural support for cells or tissues; may be completely external to the cell (as in animals and bacteria) or be part of the cell (as in plants). (Gene Ontology, GO_0031012)
Set type: cellular component
Association: protein-cellular component associations from automated text-mining of biomedical literature
Measurement: association by text-mining

Genes (1941):
FN1, MMP2, TGFB1, MMP9, BGLAP, TIMP1, MMP1, ACAN, ALPL, ALPG, ALPP, COL1A2, TNC, TIMP2, DCN, MMP3, SPP1, MMP13, CD44, CCN2, FGF2, BMP2, COL1A1, SEBOX, ALB,
MMP14, BGN, SOX9, FBN1, VCAN, VWF, PLG, RUNX2, COL2A1, NID1, LOX, PLAU, PTH, ELN, LAMB2, SPARC, IGF1, IL1B, COL7A1, TIMP3, IBSP, MMP7, TNF, VEGFA, ACE,
SMAD2, HPSE, ITGA2, INS, MMP8, TTR, COMP, SERPINE1, TGFB3, COL18A1, TGFB2, COL3A1, COL4A3, FMOD, BMP7, SMAD3, SDC2, SERPINH1, CD79A, COL17A1, DAG1, CD34, THBS1, GP6, CCL2,
IAPP, FGF1, LUM, TNFRSF11B, ADAMTS4, COL4A5, AKT1, IL6, IVD, MMP12, SP7, CDH1, PLAT, ICAM1, F8, PDGFB, F3, ADAMTS5, HBA2, HBA1, ADAMTS3, CD4, COL10A1, SELP, PCNA,
TIMP4, CD68, ITGB1, IL1A, ITGA6, CTSK, SMAD7, SRC, ITGA5, COL4A1, HAS2, VCL, ITGA2B, CSN1S1, EDA, ITGA4, COL6A1, VCAM1, APOE, IHH, ACP3, BMP1, ACHE, COL5A1, FBLN5,
JUN, F2R, FBLN1, TGFBR2, LYZ, B2M, PTGS2, BCAN, LAMA2, PXN, FBN2, ELANE, DDR1, DDR2, PRNP, COL4A4, BMP4, CXCL12, THY1, FGF7, ILK, SDC1, COL11A1, TNR, LGALS3,
CCN1, ADAMTS1, PTHLH, CTSS, TSPO, TNXB, TNXA, FBLN2, MPO, APCS, PPBP, NOS3, COL6A3, PF4, SAA1, DMD, RARA, ABCC6, LTBP1, AMELX, MATN1, ITGB3, MFAP2, LAMC2, MMP10,
LAMB3, MMP25, AMELY, DSPP, SOD2, CRP, F2, CTSB, COL11A2P1, NGF, COL11A2, AAAS, NCAN, MMP11, PEPD, COL9A2, COL6A2, COL5A2, MGP, BSG, HGF, TNFSF11, EGFR, EDN1, MET,
TGFBR1, MUL1, IL10, NPHS1, COL9A1, THBS2, ANGPT1, ITGB4, SERPINC1, PCLAF, LTBP2, RAC3, ESR1, RAC1, TGFBI, LEP, HAPLN1, PRG4, CXCL8, GDF5, PPARG, HAS3, TGM2, KERA, CALCA,
CD36, ITGA3, COL4A2, TF, FLT1, LOXL1, SOST, ITGA1, COL9A3, GJA1, TP53, FTH1, POSTN, NID2, CASP3, LTBP3, CMA1, FTL, FOS, BMP6, REN, NPPA, SMAD4, COL14A1, RELN,
SDC4, ITGAM, ACTB, CST3, IL17A, IL4, RECK, HPX, CDH2, PLOD2, CSF2, GLB1, TNMD, IGFBP3, ACTG1, CSN2, S100A4, CCND1, GOT2, EMILIN1, MMP16, HBEGF, MMP19, GOT1, EFEMP2,
ITGAV, P3H1, LAMA5, CTSL, LAMC1, KNG1, PGF, MRC2, MATN3, SFTPD, STAT3, MAPK3, CAT, ECM1, GDF6, AMBP, LGALS1, FOXP3, MAPK8, OSM, NOTCH1, ESAM, KDR, LOXL2, COL4A6,
MBL2, AKR1B1, CRTAP, CTSG, NCAM1, IVL, GFAP, CHAD, CCL3, MEOX2, VDR, CTSD, IGFBP5, HIF1A, CCR2, LDLR, TFPI2, VEGFC, GAPDH, FRAS1, ITGB6, PTPRZ1, ETS1, IL1RN, B3GAT1,
HSPG2, HAS1, SOX5, DNTT, MATN2, HYAL2, ITGB2, OGN, ERBB2, KRT14, SYK, ANXA5, LYVE1, ITGB8, RPSA, HRAS, FGFR1, EDNRA, BCHE, TLR4, PLCL1, SOX6, NOG, CDH5, NR3C2,
CCN3, ANGPT2, ITGB7, AGTR1, SAA2, CDC42, MAPK14, TJP1, AGER, PTK2, MFAP5, PTGS1, CD151, AFP, EFEMP1, SCARB2, COL8A1, BMP3, FGFBP1, SELE, AGT, COLQ, PTN, SERPINB1, SCARB1,
SPON1, CXCL1, DECR1, NPHS2, PLCG2, TNFRSF1B, SDC3, SRY, DKK1, MMP26, MEPE, PRELP, FURIN, FGFR2, FLG, SERPINF2, FAP, MCAM, SHH, CD40LG, DPT, FGFR3, MATK, LOXL4, KRT19,
MIA, MGAM, HYAL1, LAMA4, ADAMTS13, C1S, FCN2, SPON2, LAMA1, IGF2, LAX1, SOD3, GCG, TBXAS1, UTRN, DPP4, ACE2, IGKV1-17, IL13, COL8A2, COL12A1, LALBA, CCN4, ITGAL, COL13A1,
TBX1, C3, GDF7, DLX5, NES, VASP, F12, MTOR, LOXL3, EGR1, CHI3L1, PTGDS, TAGLN, PLA2G1B, TINAG, JAK2, MMP28, IL2, FREM2, GSN, MYH11, APOA1, MMP15, CDH11, CCL5,
TBXA2R, LTF, MSTN, AMBN, PROM1, ENO2, SLC1A2, CNMD, ITIH5, GRB2, FREM1, MPV17, ITIH4, PRTN3, PLOD1, BCAM, BDNF, GPX1, ITGA7, PTPN11, KLK3, TAC1, PDGFRB, IGF1R, OCLN,
CAV1, GGT1, LTBP4, TLR2, FBL, MSX2, C1R, GDNF, AHSG, COCH, OMD, FKTN, SFTPC, PGR, APP, PCOLCE, PLOD3, CILP, FGF23, BAX, CD47, LAP3, THBD, ASPN, OPTC,
LAMB1, KLKB1, PTH1R, TG, PPIB, MATN4, GPX4, MYOD1, CXCL10, MDK, CCL13, LAMA3, GPX5, KRT10, ZHX2, PRL, PHYH, C5AR1, ADM, PTEN, KRT18, NPNT, RXFP1, CCN6, NANOG,
NPS, GGT2P, CD9, SP1, WNT3A, XYLT1, FBXL20, ENAM, THBS4, ITM2B, NOX4, COL15A1, ADAMTS12, AZU1, KRT3, DMBT1, THPO, EPYC, PDPN, SPAM1, MYOC, ZP4, MMD, CCL4, TNFRSF1A,
HMOX1, MUC1, MME, ZP1, CXCR4, FST, PTCH1, HMGB1, GPC1, SHBG, ZP2, IGFBP1, NGFR, MMP20, MBTPS1, RPS19, DNAH8, PHEX, SELL, TNS1, F5, ADAM12, MBP, MYOG, TTN,
FBN3, MB, CTTN, VEGFB, ADAMTS8, DPYD, SLC6A4, DNM2, HTRA1, MAPT, MMP17, SEMA3A, CD40, KRT8, HLA-C, RDH11, FRZB, CDKN1A, GUSB, FASLG, JAG1, PTGIR, NOTCH3, FGF10, RNASEH2A,
NRP1, ADRA1D, MUSK, POMC, ADAM17, THBS3, NOTCH4, IFNA1, CXCR3, PTGES, ACTA1, WT1, CTHRC1, PTGER4, RETN, ADAMTS9, SLC2A1, SCX, S100A9, TSKU, APOB, PTPN12, POMGNT1, GSTA3, LAIR1,
P4HB, CADM1, SERPINA1, GSTA2, ROCK1, GSTA1, CALD1, MYLK, ANGPTL4, GSTA4, FGF4, ANG, WNT5A, ADAMTS2, EIF2AK3, CXCL5, FKBP10, HAPLN4, ADGRG1, PDGFC, FYN, CCR5, FCN3, FGF9, TAP1,
SMTN, SLC1A3, PTPRD, PAX7, EXT1, TFG, CFH, LRP5, NPPB, CHRD, CCR1, FOSL1, PLAUR, LCN2, PKD1, FREM3, F9, CYP2E1, STAT1, DSP, ESR2, SLC45A2, FBLL1, CXCR2, IL3,
C1QA, F7, CD63, XYLT2, CDKN1B, ADAMTS7, TUFT1, ST14, KRT12, KRT7, ROCK1P1, ENPP1, TNFAIP6, AR, EMILIN2, STAT6, MASP1, MIR21, FGF5, CCL18, MASP2, LAIR2, CREB1, P4HA1, ADAM15,
MGAT4C, ITGB5, NPR1, COL5A3, CDKN2A, ZP3, COL19A1, CSF1R, MMP24, NFKBIA, AEBP1, SST, FUT4, MKI67, CFP, FSTL1, GUCY2C, PSMC6, ADIPOQ, IGHV3-30, SERPINE2, AREG, HSPA4, ENG, NOS2,
KLK1, LMX1B, ZNF469, LRP2, CALM1, CLEC1B, ADAMTS10, SYP, SRF, SCGB1A1, HRH2, CALM2, SULF1, GJB6, CALM3, LPA, IRS1, ANXA2, CXCL13, FLNA, PREP, SFRP1, GNRH1, TGM1, FERMT1,
POMT1, TWIST1, HNF4A, GATA4, SFN, CRK, ENO1, NR3C1, CCL11, IGFBP2, TERT, CTSC, QSOX1, NT5E, CALCR, IL11, RETNLB, MYOCD, IL32, VSX1, UTS2, HMGA2, IL18, MMRN1, ITGA8,
CFHR5, ADAM8, HMCN1, ACTA2, IDO1, CCL21, SYNPO, HACD1, TPM1, FOXF1, FCN1, MAP2K3, ID1, HPSE2, PRSS1, CD58, MRC1, JUND, TLL1, RNASE3, ETV4, SMAD5, PDGFRA, CCN5, VIP,
AQP4, LPL, PDGFA, NELL1, ADAMTS15, CD69, EGFL7, KITLG, GP9, TFPI, CCL20, WNT1, MCM8, GP1BA, MUC5B, CALR, KLF4, CA2, C1QBP, COX5A, SPOCK3, P4HA2, COL25A1, PI3, NF1,
NRAS, CDK2, ADAM10, SGCA, PROX1, APOC2, MYD88, PAX6, HTT, COL21A1, TBX21, ITIH1, INSR, HMMR, MIF, PDE5A, SLC25A16, FCGR2A, COL27A1, FKRP, ZYX, ADAM9, SULF2, PARVA, SERPINB2,
ODAM, PAX1, LEPR, CLEC3B, PARP1, GREM2, PTPN3, CP, NAMPT, GREM1, MSX1, CLDN1, MAG, CCL7, CD163, NPPC, CD86, PROS1, SLC6A1, ADAMTS20, CLDN7, ITGA10, ECM2, CSGALNACT1, KRAS,
PTPRO, RLN1, BMP5, CYP11B2, ANOS1, FANCL, CRYAB, KRT15, LEF1, ICAM2, TNFRSF12A, F2RL1, EZR, RRAS, NDST1, SLPI, MGAT5, GAS6, PIK3C2A, SOCS3, TH, NTF3, KRT5, TGM4, NTN4,
PRIMA1, SERPINF1, CFB, GZMB, HAND2, CTRL, DES, LARP6, HDAC9, COL24A1, CLDN5, SIRT1, CASP8, TGFBR3, HPR, FGD1, HAVCR1, LYN, WFDC1, CCL19, NFAT5, SMOC1, CCR7, AOC3, TIE1,
PAX3, ALCAM, TRIAP1, CSF1, CSTB, UMOD, SOX2, ZEB1, LATS1, CD19, GSK3B, TFRC, CLEC4D, CXCL9, IL5, CTSH, ALOX5, MFAP4, TYMP, PAX2, AMTN, EPHB4, SMAD6, CFD, ADAMTS14,
HLA-DRB1, ZNF384, GPI, IGFBP7, NTN1, RICTOR, MSN, TMSB4X, TLN1, HGD, CDK4, ARHGAP35, GAST, MNX1, ERBB3, HRG, F10, CST4, CABIN1, CXCL6, KRT13, HSD3B1, GDF2, ABCG2, FLT4,
CXCL2, ADAMTS18, APOA2, SFRP2, CD2AP, HLA-G, FERMT2, REG1A, EXT2, COL6A4P1, CEBPB, FABP4, CLDN11, HMGCR, IFITM5, SPHK1, COL6A5, CD80, IL6R, FCGR2B, KL, ENPP2, PKD1P6, DSG3, S100A8,
MBTPS2, GLI1, ADCY2, DSG1, KIR2DL2, TSLP, PPARA, BCAR1, F13A1, MYF5, RPS6KB1, EGFL6, PCSK6, GPC3, PLA2G4A, CBS, CD55, CD81, TNFSF10, LTA, MAPK1, EFNB2, CR1, ARG1, MYH6,
HSD11B2, ARHGEF1, KRT1, GRP, SERPINA4, PVALB, PDGFD, EFS, SPOCK2, CX3CL1, UGDH, TAT, RET, SAA4, IL2RA, DLL4, NFATC1, MMRN2, CEMP1, TSHR, CNR1, TP63, FGFR4, SGCE, TMTC1,
NELFCD, CARD17P, NPY, GDF10, AOC2, HABP2, ACKR5, RAPSN, THUMPD1, WNT10B, DLK1, SLC26A2, ZEB2, TECTB, SPP2, MST1, RXFP2, CAST, PMEL, BCL2, CYP1A1, BCL2L11, TGFA, NOX1, BMPR2,
SRRM2, APOH, GRHL1, CYBA, OLR1, HEBP1, SPARCL1, ANXA7, CX3CR1, CD24, HAPLN2, HOXD3, LGALS7, CYP2B6, PRSS3, CCR6, PSMA7, HOXA11, AQP1, VHL, TINAGL1, KLF10, HEY1, ANPEP, HLA-DRB4,
IL7, SERPINA5, BTK, AGPS, FSCN1, IFNA2, TNS2, KHDRBS3, MIB1, ITGA11, GPC6, MYH9, MFGE8, CHGA, MLX, MRAP, EFNB1, ADAMTS17, PLA2G2A, SMURF2, GDF15, IFNB1, ABCB4, HP, PTPRC,
BCL2L1, GNAS, CNTF, SPOCK1, ACTN4, PDXK, GH1, HSP90AA1, DCLK3, LCP2, DST, ADAMTSL2, LPP, COL16A1, ALK, ITGA9, KLK6, KLF6, DUOX1, PKM, CREB3L1, B3GNT7, PRDM5, LGALS3BP, CSTA,
CSK, CXCR1, EPAS1, JAK1, B4GALT6, LPO, PLEK, ATP6AP2, CTNNB1, NRCAM, TNNT2, SLC1A6, CXCL11, HIGD1B, ADA, SRPX2, SIRPA, CCBE1, LORICRIN, P2RX1, GATA3, EPCAM, PRF1, ITIH2, MKX,
SEMA3C, SERPINB7, CD5, SRRM1, AGRN, CCL17, TLR3, LGALS7B, CCM2, FBRS, TBX20, CHAT, PNN, NRG1, AXL, IGLV7-43, ANXA1, DLL1, GPNMB, PEAR1, MPL, FOSB, TRIM37, CXCR5, CDCP1,
C1QC, CTF1, ANGPTL7, HCK, KRT4, OPLAH, CHST11, ADAMTSL4, AMH, TYRO3, CSN3, JUNB, DSEL, FGF18, CASP9, ANTXR1, DUOX2, CYP19A1, CCR3, PDE4A, GPER1, IRF6, C1QTNF5, TLR9, SGCD,
REG3A, ANKH, PAK1, CREB3L2, AQP5, HPN, HSPD1, PLCG1, COL22A1, FANCB, CSH2, RUNX1, ID2, FOXC2, CEACAM1, ODC1, ST6GAL1, LAMC3, FOXA2, CSHL1, PAPLN, B4GALT7, PTPA, ADAMTSL3, PPY,
TYR, IGBP1, GLUL, TUBA1A, SPINT1, FGF6, FGF3, RDX, KLK7, KRT16, ANTXR2, IL1R1, GATA6, SAG, ADORA2A, SERPING1, CD82, NCF1, CDSN, NECTIN1, PPP1R12A, SNAI1, MPIG6B, TECTA, RB1,
PDE9A, PARVB, CLU, HLA-DQB3, CYP3A4, HS6ST2, CD200, ROCK2, PHF6, PTK2B, POMT2, FLRT2, MSMB, OAT, PYCR1, CYGB, SMOC2, PLXDC1, PCOLCE2, VAV1, PROCR, ANGPTL2, GLI2, HS6ST1, GAP43,
B3GAT3, CHST6, LOC102724852, COLEC10, PMP22, MCRIP2, ISL1, TNN, P3H2, MLANA, LRP6, CD276, IFITM2, PRG2, ZMPSTE24, POU2F3, OTOL1, SERPIND1, PTPRN2, YBX1, SFRP4, VIL1, HLA-B, WNT7B, SGK1,
XPNPEP1, CBLN1, MRTFA, KLF5, HAND1, COLGALT1, TNFRSF18, SLC1A7, LMNA, SOX4, PTPRB, SRGN, HOXB7, ATR, PXDN, CSF3, NTS, EREG, PDHX, FOXF2, IGFBP6, SOX10, GRAP2, TUBA1B, PAPSS2,
CDK6, PSEN1, ICAM3, RAP1B, EPHA2, CHST2, SCGB1D1, RBFOX3, L1CAM, CSPG4, SOX17, CD109, MXRA5, CXCL16, PALLD, UXS1, PTPN1, MECOM, NAAA, GPC4, IL18BP, CPB2, BLMH, PI16, TNFSF13B,
LAMP1, LGALS8, CYP1B1, PNMA2, AHR, IL23A, MIXL1, MIR145, CHST5, EDNRB, JMJD6, EMP1, CSH1, SMAD9, GALC, TRAF6, GAL, VLDLR, SDF4, MDM2, FGF8, KLK11, WIF1, WNT9A, ADAM23,
RAC2, CTSZ, GLCE, KRT20, P2RX7, PGC, INSL3, CA9, WNT11, GOLPH3, KAZALD1, CTLA4, FZD1, AVP, ADAM33, HMCN2, CWF19L2, CNTN1, CLEC2A, EGFLAM, GJC1, MFAP1, NPHP1, CHST14, NTF4,
SIX2, COMT, GFER, EPX, ALOX12, COLEC12, RLN2, CAPNS1, SPINK1, VWA2, CHRFAM7A, MAP2K1, ERBB4, TENM1, CDIPT, MARK3, CCR4, PABPN1, TMEM51, ADAM28, MYBL2, WNT7A, ACVR1B, GADD45B, AGTR2,
CSNK2B, CA10, NOTCH2, FZD7, COLGALT2, CILP2, TLR1, DOK7, TXN, PPIG, TMEFF2, CCL27, BMP8A, COLEC11, NAA80, RNGTT, LRRC40, ENDOD1, ARGFX, GPR173, CEACAM20, GALNT7, FAM180A, HS2ST1, IGH,
FAM13C, CHI3L2, MMP27, CNN1, EGLN1, GIN1, BIRC5, GGCX, AKT2, ADIPOR1, CAV3, APLNR, ATF4, VIM, PTPRU, PRODH, SGCG, B3GALT6, MIA3, WARS1, KLK4, FOXC1, CHST3, CASR, BCKDHA,
EPHB2, KRT17, PARD6A, GPANK1, GHRL, SIX1, MTHFR, SELPLG, SREBF1, MPZ, PDCD4, SHC1, ROBO2, S1PR2, SCGB3A1, WNT2, CAPN2, HS3ST1, PLN, HHIP, HPGD, HES5, CHST15, LRP8, FOLH1,
FCGR1A, S100B, GPX3, CRKL, MAPK9, FASN, CEBPD, CCL24, MIR100, ZBTB16, SH3BP2, NDST2, NOTCH2NLA, CPA6, MUC4, PITX2, ANK1, LCK, GDF11, FERMT3, MC1R, FDCSP, CDKN2B, WNT10A, CALB2,
SERP1, PZP, GJB1, MARCHF7, BMP8B, RNASE1, GJA5, TWIST2, NFE2L2, NAA50, ATXN3, TXNIP, FBLN7, FOXD2, PDLIM7, DYSF, RAPGEF1, CTSF, GRN, FSCN3, SFTPB, DSC3, RPE65, RIN2, ZFYVE9,
PRX, MEF2C, TNNI3, RALA, USH2A, IDE, CXCL14, CALCRL, NCF1C, TFF3, OSGEP, BTC, HACL2, BAMBI, SNAI2, PCCA, KYNU, MAPK11, RFXANK, CSGALNACT2, MAP2, HNF1B, HDAC2, HEY2, ABCB1,
FOXM1, TRPC6, FSCN2, ARHGEF12, C1QTNF1, CCDC80, PTPN22, GFPT1, KNTC1, KLK8, TNFSF15, CCL8, DPP8, HGFAC, CBL, BMPR1A, DPP9, JUP, C1QB, GSR, STAT4, PRSS22, A2M, RFX5, MYEF2,
GRB7, CCL22, NFIX, VASH1, GHR, HOXA5, RAPGEF3, EFNA1, TNFRSF11A, TM4SF5, ADGRE5, MEGF9, ITGB1BP1, NOVA2, LRPAP1, RXRA, NF2, MYLK3, SNCB, STAB1, LRG1, SDCBP, PTS, HLA-DRB5, NRP2,
SIGLEC10, CD99L2, ACVRL1, ABO, HAPLN3, CALB1, GIT1, ESM1, CHPF2, S100A6, FSTL3, C5, NPAT, PTGFR, TRH, PPIA, CD38, NLRP3, EXTL2, CLEC3A, GP2, CTSA, SGCB, TNFSF12, AFF2,
STAP2, OLFM3, NFIC, EDIL3, PPFIA1, FZD2, HDAC4, CLEC12A, SRPX, TXNL1, TRPC3, ITIH3, BDKRB2, CRISPLD1, R3HDML, OLFML2B, MYL2, DDX27, CERT1, PCSK5, HOXA1, PYCR2, AIF1, YWHAQ, CNTN2,
PRKN, NPTXR, ETS2, ARHGAP5, CD83, ATP12A, ATP4A, CRTAC1, PYCR3, PODN, CBLIF, IRF1, KAT5, TRPV4, RGS5, SH3PXD2B, BANK1, SLC23A2, BARX2, CRYAA, OMG, REL, COL6A6, CTBS, IFNG,
EPHA4, PAGE1, SHF, PAX9, ADRB1, FOXRED1, STC1, LPAR1, SSPN, ATF2, PAX4, ACCS, KIT, G6PD, GFRA1, NEUROG3, SLC1A1, INHBA, CTNND1, PKN1, EFNA3, RLBP1, ITGB1BP2, IGFBP4, EPHB1,
NFIB, SOX8, PLEC, ACYP2, UBIAD1, ZAN, ACYP1, IL22, KLF2, MMP21, S1PR1, SCUBE1, BMX, PTAFR, C1QTNF3, MIR25, HOXA10, THEMIS2, NKX2-1, HSD11B1, ABCA1, PTGIS, IL15, CD59, PADI4,
RELA, FXYD1, DMP1, ASB2, RBP3, SLC6A3, RARS1, ACVR1, SEMA7A, CDKN1C, CRIM1, HLA-A, SULT2A1, FGR, ZNF135, IL33, CRNN, LGALS4, CLEC10A, BOC, EPO, AXIN2, P4HTM, SLC6A2, SMO,
PROS2P, NFASC, CYS1, RBP4, ALX1, LARGE1, FSTL5, PRND, AATF, GC, ELP1, IL4I1, KCNJ10, RCAN1, IL21, BMF, HEPACAM, FPR2, ARSH, MIR146A, LGALS9, PIK3CG, FBXO32, MSLN, IDH1,
MAP3K5, CPB1, DNER, CHRNE, FOXO1, CD33, NPHP3, TGIF1, KLK2, CD209, VAV2, SEC23A, GBA1LP, KLHL27, DEFB103B, CPM, DEFB103A, C12orf57, REXO1L1P, TRPC4AP, DENND2B, RAB42, DNASE1, MAN2C1, KCNV2,
GALE, UST, MIER1, DGKQ, NR1D2, EFNA5, DPP6, DCD, CHD1L, PERP, IMPA1, LST1, GALK1, GHRH, RIMS1, ABCC8, PRPF3, RPGR, CLEC2B, POU2F1, PRPH2, DGKA, PHF12, NR2E3, SEPTIN4,
MLEC, CGA, CRYGD, TAPBP, KRT38, GJA8, UBR5, DDX6, ACSL1, FNDC1, MDC1, TXNL4B, CLPP, AGAP2, ABCA4, CARS1, CARD10, IL26, CAMP, RPIA, SEPTIN7, UROD, CARD16, KRTAP11-1, GUCA1A,
BDKRB1, LBR, TNFAIP2, ARPP21, SCP2, SMUG1, RAN, CDK13, HSP90B1, SERPINB6, IL33R, KRTAP1-1, SERPINA2, CALCOCO2, SLC3A2, PRB3, GBA1, SGPL1, UCMA, XDH, BLOC1S6, HOXA3, LCA10, CFAP74, ABCA3,
FGA, LAMB4, P4HA3, IL17RC, MRPL58, HOXB3, AK7, GCFC2, BACE1, NT5C1A, SEMA4D, CD93, HAT1, TRIM47, TYK2, PRSS21
